Gene list: Kidney cancer
Species: Homo sapiens
Database: Enrichr library Rare Diseases AutoRIF ARCHS4 Predictions
Set type: genes associated with a disease
Resource: https://amp.pharm.mssm.edu/geneshot/

Genes (200):
ABCC1, ABCD1, ACIN1, ACTN4, AGPAT3, AKT1, AKT1S1, ANAPC2, ANKRD52, ANXA11, AP1B1, AP3D1, AP5Z1, APH1A, ARAP1, ARHGEF11, ARHGEF2, ATXN2L, ATXN7L3, B4GALT5, BAG6, BCL3, BLTP2, CAPNS1, CARM1,
CCAR2, CCDC71, CEBPB, CENPB, CHMP4B, CHPF2, CIC, CLASRP, CLCN7, CLPTM1, CLUH, CMTR1, CSNK1G2, CTSZ, DCAF15, DHX38, DLST, DNM2, DOT1L, EHBP1L1, EHD1, EIF4G1, ELF4, ELL, EML3,
ERF, FAM120A, FBRS, FLII, FOSL2, FURIN, GAA, GAK, GANAB, GATAD2A, GCN1, GNAI2, GNB2, GRAMD1A, GRINA, GRN, HDLBP, HELZ2, HIRA, HNRNPL, HNRNPUL1, HTT, ICAM1, IER3, IGF2R,
INF2, INPPL1, INTS1, ISY1-RAB43, KDM2A, KDM5C, KHNYN, KLF13, KLF16, LAMP1, LASP1, LRP10, MAFG, MAFK, MAN2B1, MAPKAPK2, MED15, METRNL, MGAT1, MGAT4B, MINK1, MOGS, MYH9, MYO9B, NACC1,
NAGLU, NCOR2, NDST1, NELFB, NFKB1, NFKB2, NINJ1, NOP9, NUCB1, OGFR, P4HB, PACSIN2, PCNX3, PFKFB3, PHRF1, PIEZO1, PIM3, PLEKHM2, PLXNB2, PNPLA6, PPARD, PPIF, PPP1R12C, PPP1R9B, PPP6R1,
PRKCSH, PRRC2A, PTPN1, PTPN23, RAB35, RAB5C, RAPGEF1, RELB, REXO1, RNF19B, RPTOR, RRBP1, SART1, SBF1, SBNO2, SCAF1, SDF4, SEC16A, SEC61A1, SEPTIN9, SF1, SIRPA, SLC39A7, SLC4A2, SMG5,
SNX9, SPHK1, SPSB1, SQSTM1, SRC, SRCAP, SRRM2, STAT6, STK40, SUPT6H, SYMPK, SZRD1, TAOK2, TATDN2, TBC1D2B, TBC1D9B, TFE3, TGOLN2, TICAM1, TLN1, TMBIM1, TMEM127, TMEM259, TMEM63B, TNFAIP2,
TNFRSF14, TNIP1, TOM1, TPCN1, TRAF1, TRAPPC10, TRIM25, TRIP10, U2AF2, UBE2Z, UNC93B1, UPF1, USF2, USP19, VASP, WDR1, WDR81, XAB2, ZC3H12A, ZC3H7B, ZDHHC5, ZMIZ2, ZNF710, ZNF865, ZSWIM8
